# positive regulation of maintenance of meiotic sister chromatid cohesion

Organism: Saccharomyces cerevisiae S288C
Source: Gene Ontology annotations
Aspect: biological process
Evidence codes: IGI genetic interaction; IMP mutant phenotype

Any process that increases the extent to which the association between sister chromatids of a replicated chromosome is maintained during a meiotic cell cycle.

Genes annotated directly (1):
- SGO1 (Sgo1p): involved in, IGI with MAM1 PMID:15062096; IMP PMID:15062096

Further genes annotated to more specific terms (1):
- NDJ1 (Ndj1p)

Identifier: GO:0034096
Parent terms: is a positive regulation of maintenance of sister chromatid cohesion; is a regulation of maintenance of meiotic sister chromatid cohesion
Regulates: positively regulates maintenance of meiotic sister chromatid cohesion
Child terms with annotated genes: positive regulation of maintenance of meiotic sister chromatid cohesion, centromeric (1)
